GO term: beta-2 adrenergic receptor binding
Species: Canis lupus familiaris
Database: Gene Ontology annotations
Description: Binding to a beta-2 adrenergic receptor.
Identifier: GO:0031698
Parent terms: is a adrenergic receptor binding
Aspect: molecular function
Evidence codes: IBA biological aspect of ancestor; IEA electronic annotation

Genes annotated directly (4):
- AKAP5 (A-kinase anchoring protein 5): enables, IBA; IEA
- GNAS (GNAS complex locus): enables, IEA
- NEDD4 (NEDD4 E3 ubiquitin protein ligase): enables, IEA
- NHERF1 (NHERF family PDZ scaffold protein 1): enables, IEA
